Gene set: SIN4
Species: Saccharomyces cerevisiae
Database: YeastEnrichr library PPI Hubs BioGRID 2018
Set type: interaction partners of the named gene

Genes (51):
MAD3 TAF1 QCR6 YAP1 DHH1 RCK1 TAM41 SSN8 SRB5 NUT2 ISW1 MED2 HHT2 SFL1 RNQ1 TAF12 SRS2 MED1 ROX3 PGD1 RGR1 SSN2 MAD2 clpB SRB4
SRB7 TAF14 SOH1 CDC34 GDS1 MED4 SNF1 CSE2 MED8 SRB6 MED7 SRB8 PRP40 HOG1 TUP1 CCR4 CSE1 MRPL9 SRB2 PET191 HHT1 GAL11 NUT1 VAM6 HFI1
YGR117C
